Organism: Rattus norvegicus
Source: Gene Ontology annotations
Aspect: biological process
Evidence codes: IEA electronic annotation; ISO sequence orthology; ISS sequence or structural similarity

Genes annotated directly (1):
- Trim11 (tripartite motif-containing 11): involved in, ISS; IEA; ISO

GO term: negative regulation of AIM2 inflammasome complex assembly
Any process that stops, prevents or reduces the frequency, rate or extent of AIM2 inflammasome complex assembly.
Identifier: GO:0140972
Parent terms: is a negative regulation of protein-containing complex assembly; is a regulation of AIM2 inflammasome complex assembly; part of negative regulation of inflammasome-mediated signaling pathway
Regulates: negatively regulates AIM2 inflammasome complex assembly
